GO term: phosphoribosylaminoimidazolesuccinocarboxamide synthase activity
Species: Aspergillus nidulans FGSC A4
Database: Gene Ontology annotations
Description: Catalysis of the reaction: 5-amino-1-(5-phospho-D-ribosyl)imidazole-4-carboxylate + L-aspartate + ATP = (2S)-2-[5-amino-1-(5-phospho-beta-D-ribosyl)imidazole-4-carboxamido]succinate + ADP + 2 H+ + phosphate.
Identifier: GO:0004639
Parent terms: is a acid-amino acid ligase activity
Aspect: molecular function
Evidence codes: IBA biological aspect of ancestor; IEA electronic annotation

Genes annotated directly (1):
- ANIA_04739 (phosphoribosylaminoimidazolesuccinocarboxamide synthase): enables, IBA; IEA
